Relations of Homo sapiens FBXO2 in curated interaction databases, through Pathway Commons

FBXO2 interacts with ABCA2 (BioGRID) [PMID 33961781]; ACP2 (BioGRID) [PMID 33961781]; ADAM10 (BioGRID) [PMID 33961781]; ADAM17 (BioGRID) [PMID 33961781]; ADAM23 (BioGRID) [PMID 33961781]; ADAM33 (IntAct/BioGRID) [PMID 28514442, 33961781]; ADAM9 (BioGRID) [PMID 33961781]; ADAMTS7 (BioGRID) [PMID 33961781]; ADGRA3 (BioGRID) [PMID 33961781]; ADGRF1 (BioGRID) [PMID 33961781]; ADGRG1 (BioGRID) [PMID 33961781]; ADGRG6 (BioGRID) [PMID 33961781]; ADGRV1 (BioGRID) [PMID 33961781]; AGA (BioGRID) [PMID 33961781]; AGRN (BioGRID) [PMID 33961781]; AHSG (BioGRID/HPRD) [PMID 12140560, 17116465]; ALCAM (IntAct/BioGRID) [PMID 28514442, 33961781]; AMIGO3 (IntAct/BioGRID) [PMID 28514442, 33961781]; AMOT (BioGRID) [PMID 33961781]; AMOTL1 (BioGRID) [PMID 33961781]; AMOTL2 (BioGRID) [PMID 33961781]; ANAPC2 (BioGRID) [PMID 21135578]; ANKRD46 (BioGRID) [PMID 33961781]; ANO6 (BioGRID) [PMID 33961781]; ARSB (BioGRID) [PMID 33961781].
FBXO2 interacts with ARSK (BioGRID) [PMID 33961781]; ASIC4 (IntAct/BioGRID) [PMID 28514442, 33961781]; ASIC5 (BioGRID) [PMID 33961781]; ATF6 (BioGRID) [PMID 33961781]; ATF6B (BioGRID) [PMID 33961781]; ATRN (BioGRID) [PMID 33961781]; AXL (BioGRID) [PMID 33961781]; AZU1 (IntAct/BioGRID) [PMID 26186194, 28514442, 33961781]; B3GALNT2 (BioGRID) [PMID 33961781]; B3GNT2 (BioGRID) [PMID 33961781]; B3GNT3 (BioGRID) [PMID 33961781]; B4GALT3 (BioGRID) [PMID 33961781]; BACE1 (BioGRID) [PMID 20854419]; BCHE (IntAct/BioGRID) [PMID 28514442, 33961781]; BMP1 (BioGRID) [PMID 33961781]; BMP4 (BioGRID) [PMID 33961781]; BOC (IntAct/BioGRID) [PMID 28514442, 33961781]; BRAP (BioGRID) [PMID 25820252]; BTD (BioGRID) [PMID 33961781]; BTN2A1 (BioGRID) [PMID 33961781]; C1RL (BioGRID) [PMID 33961781]; C4BPB (BioGRID) [PMID 33961781]; C8A (BioGRID) [PMID 33961781]; CACHD1 (BioGRID) [PMID 33961781]; CACNA2D1 (BioGRID) [PMID 33961781].
FBXO2 interacts with CACNA2D2 (BioGRID) [PMID 33961781]; CADM4 (BioGRID) [PMID 33961781]; CAV2 (IntAct/BioGRID) [PMID 31980649]; CBLIF (IntAct/BioGRID) [PMID 28514442, 33961781]; CBLN4 (IntAct/BioGRID) [PMID 28514442, 33961781]; CBX1 (BioGRID) [PMID 35831314]; CCDC28A (BioGRID) [PMID 33961781]; CD101 (BioGRID) [PMID 33961781]; CD109 (BioGRID) [PMID 33961781]; CD14 (BioGRID) [PMID 33961781]; CD276 (BioGRID) [PMID 33961781]; CD320 (BioGRID) [PMID 33961781]; CD47 (BioGRID) [PMID 33961781]; CD48 (BioGRID) [PMID 33961781]; CDHR2 (BioGRID) [PMID 33961781]; CDHR4 (BioGRID) [PMID 33961781]; CELSR3 (BioGRID) [PMID 33961781]; CEMIP (BioGRID) [PMID 33961781]; CEMIP2 (BioGRID) [PMID 33961781]; CHST10 (BioGRID) [PMID 33961781]; CHST12 (IntAct/BioGRID) [PMID 28514442, 33961781]; CHST8 (BioGRID) [PMID 33961781]; CILP2 (BioGRID) [PMID 33961781]; CLN5 (BioGRID) [PMID 33961781]; CLPTM1 (BioGRID) [PMID 33961781].
FBXO2 interacts with CNTN1 (BioGRID) [PMID 33961781]; CNTNAP1 (BioGRID) [PMID 33961781]; CNTNAP3 (BioGRID) [PMID 33961781]; CNTNAP3B (BioGRID) [PMID 33961781]; COCH (BioGRID) [PMID 33961781]; COL12A1 (BioGRID) [PMID 33961781]; COL14A1 (BioGRID) [PMID 33961781]; COL18A1 (BioGRID) [PMID 33961781]; COL6A1 (BioGRID) [PMID 33961781]; COL6A2 (BioGRID) [PMID 33961781]; COLEC12 (BioGRID) [PMID 33961781]; CPD (BioGRID) [PMID 33961781]; CREG1 (BioGRID) [PMID 33961781]; CRLF1 (BioGRID) [PMID 33961781]; CSPG4 (BioGRID) [PMID 33961781]; CSTL1 (BioGRID) [PMID 33961781]; CTBS (BioGRID) [PMID 33961781]; CTF1 (BioGRID) [PMID 33961781]; CTHRC1 (BioGRID) [PMID 33961781]; CTSF (BioGRID) [PMID 33961781]; CTSV (BioGRID) [PMID 33961781]; CTSZ (BioGRID) [PMID 33961781]; CTU1 (BioGRID) [PMID 33961781]; CUL1 (BioGRID/HPRD) [PMID 12140560, 18203720, 21135578, 23319600, 29103612, 34515398]; CUL7 (BioGRID) [PMID 21135578].
FBXO2 interacts with DAG1 (BioGRID) [PMID 33961781]; DNAJC13 (BioGRID) [PMID 33961781]; DSC2 (BioGRID) [PMID 33961781]; DUOX1 (BioGRID) [PMID 33961781]; ECE1 (BioGRID) [PMID 33961781]; ECPAS (BioGRID) [PMID 20682791]; EDEM2 (BioGRID) [PMID 33961781]; EDIL3 (BioGRID) [PMID 33961781]; EFNB2 (IntAct) [PMID 28904190]; EGFR (BioGRID) [PMID 33961781]; EMB (BioGRID) [PMID 33961781]; EMC1 (BioGRID) [PMID 33961781]; EMC3 (BioGRID) [PMID 33961781]; EMC4 (BioGRID) [PMID 33961781]; EMC7 (BioGRID) [PMID 33961781]; EMC8 (BioGRID) [PMID 33961781]; EMILIN2 (BioGRID) [PMID 33961781]; EMILIN3 (BioGRID) [PMID 33961781]; ENPP1 (BioGRID) [PMID 33961781]; ENPP4 (BioGRID) [PMID 33961781]; ENPP5 (BioGRID) [PMID 33961781]; EPDR1 (BioGRID) [PMID 33961781]; EPHA1 (BioGRID) [PMID 33961781]; EPHA5 (BioGRID) [PMID 33961781]; EPHB4 (BioGRID) [PMID 33961781].
FBXO2 interacts with ERAP2 (BioGRID) [PMID 33961781]; ERO1B (IntAct/BioGRID) [PMID 26186194, 28514442, 33961781]; ERVMER34-1 (BioGRID) [PMID 33961781]; FBN1 (BioGRID) [PMID 32984335, 33961781]; FBN2 (BioGRID) [PMID 33961781]; FFAR1 (BioGRID) [PMID 33961781]; FGFR1 (BioGRID) [PMID 33961781]; FGFR2 (BioGRID) [PMID 33961781]; FGFR3 (BioGRID) [PMID 33961781]; FGFR4 (BioGRID) [PMID 33961781]; FLT1 (BioGRID) [PMID 33961781]; FN1 (BioGRID) [PMID 33961781]; FOLR3 (BioGRID) [PMID 33961781]; FRAS1 (BioGRID) [PMID 33961781]; GAA (BioGRID) [PMID 33961781]; GALNT5 (BioGRID) [PMID 33961781]; GAS6 (BioGRID) [PMID 33961781]; GDF9 (IntAct/BioGRID) [PMID 28514442, 33961781]; GGCX (BioGRID) [PMID 33961781]; GJB2 (BioGRID) [PMID 15109709]; GLG1 (BioGRID) [PMID 33961781]; GNPTAB (BioGRID) [PMID 33961781]; GNS (BioGRID) [PMID 33961781]; GOLM2 (BioGRID) [PMID 33961781]; GPAA1 (BioGRID) [PMID 33961781].
FBXO2 interacts with GRIN1 (BioGRID) [PMID 33961781]; GRN (BioGRID) [PMID 33961781]; GUSB (BioGRID) [PMID 33961781]; GXYLT1 (BioGRID) [PMID 33961781]; GZMH (BioGRID) [PMID 33961781]; H6PD (BioGRID) [PMID 33961781]; HEXB (BioGRID) [PMID 33961781]; HK2 (BioGRID) [PMID 33961781]; HPSE (BioGRID) [PMID 33961781]; HS6ST1 (BioGRID) [PMID 33961781]; HS6ST2 (BioGRID) [PMID 33961781]; HSPG2 (BioGRID) [PMID 33961781]; HYOU1 (BioGRID) [PMID 33961781]; ICAM5 (BioGRID) [PMID 33961781]; IDUA (BioGRID) [PMID 33961781]; IFNGR1 (BioGRID) [PMID 33961781]; IGF1R (BioGRID) [PMID 33961781]; IGF2R (BioGRID) [PMID 33961781]; IGH (BioGRID) [PMID 28534482]; IGHM (BioGRID) [PMID 33961781]; IGSF3 (BioGRID) [PMID 33961781]; IGSF9 (BioGRID) [PMID 33961781]; IL12RB1 (BioGRID) [PMID 33961781]; IL17RA (BioGRID) [PMID 33961781]; IL25 (BioGRID) [PMID 33961781].
FBXO2 interacts with IL6R (BioGRID) [PMID 32549792]; IL6ST (BioGRID) [PMID 32549792, 33961781]; INSL3 (BioGRID) [PMID 33961781]; INSR (BioGRID) [PMID 33961781]; IQCB1 (IntAct/BioGRID) [PMID 21565611]; ITGA1 (BioGRID) [PMID 33961781]; ITGA2 (BioGRID) [PMID 33961781]; ITGA4 (BioGRID) [PMID 33961781]; ITGA5 (BioGRID) [PMID 33961781]; ITGA6 (BioGRID) [PMID 33961781]; ITGA8 (BioGRID) [PMID 33961781]; ITGAV (BioGRID) [PMID 33961781]; ITGB1 (BioGRID/HPRD) [PMID 12140560, 16275327, 17116465, 33961781]; ITGB5 (BioGRID) [PMID 33961781]; JAG1 (BioGRID) [PMID 33961781]; JAG2 (BioGRID) [PMID 33961781]; KAT7 (BioGRID) [PMID 33961781]; KIAA0319L (BioGRID) [PMID 33961781]; KLK5 (BioGRID) [PMID 33961781]; KPTN (BioGRID) [PMID 33961781]; L1CAM (BioGRID) [PMID 33961781]; LAG3 (BioGRID) [PMID 33961781]; LAMA1 (BioGRID) [PMID 33961781]; LAMA3 (BioGRID) [PMID 33961781]; LAMA4 (BioGRID) [PMID 33961781].
FBXO2 interacts with LAMA5 (BioGRID) [PMID 33961781]; LAMB1 (BioGRID) [PMID 33961781]; LAMB2 (BioGRID) [PMID 33961781]; LAMB3 (BioGRID) [PMID 33961781]; LAMC1 (BioGRID) [PMID 33961781]; LAMC2 (BioGRID) [PMID 33961781]; LAMC3 (BioGRID) [PMID 33961781]; LAMP2 (BioGRID) [PMID 32931479]; LEPR (BioGRID) [PMID 33961781]; LGMN (BioGRID) [PMID 33961781]; LIFR (BioGRID) [PMID 33961781]; LINGO1 (BioGRID) [PMID 33961781]; LIPA (BioGRID) [PMID 33961781]; LMF2 (BioGRID) [PMID 33961781]; LNPEP (BioGRID) [PMID 33961781]; LOXL2 (BioGRID) [PMID 33961781]; LRFN3 (BioGRID) [PMID 33961781]; LRFN4 (BioGRID) [PMID 33961781]; LRIG1 (BioGRID) [PMID 33961781]; LRIG2 (BioGRID) [PMID 33961781]; LRIG3 (BioGRID) [PMID 33961781]; LRP10 (BioGRID) [PMID 33961781]; LRP1B (BioGRID) [PMID 33961781]; LRP2 (BioGRID) [PMID 33961781]; LTBP4 (BioGRID) [PMID 33961781].
FBXO2 interacts with LYRM4 (BioGRID) [PMID 33961781]; MAN2B1 (BioGRID) [PMID 33961781]; MAN2B2 (BioGRID) [PMID 33961781]; MANBA (BioGRID) [PMID 33961781]; MAPT (IntAct) [PMID 26402096, 35063084]; MCAM (BioGRID) [PMID 33961781]; MEGF8 (BioGRID) [PMID 33961781]; MERTK (BioGRID) [PMID 33961781]; MEST (BioGRID) [PMID 33961781]; MET (BioGRID) [PMID 33961781]; MGMT (BioGRID) [PMID 16226712]; MGRN1 (BioGRID) [PMID 33961781]; MIA3 (BioGRID) [PMID 33961781]; MINPP1 (BioGRID) [PMID 33961781]; MMD (BioGRID) [PMID 33549845]; MRC2 (BioGRID) [PMID 33961781]; MYORG (BioGRID) [PMID 33961781]; NAAA (BioGRID) [PMID 33961781]; NAGLU (BioGRID) [PMID 33961781]; NCLN (BioGRID) [PMID 33961781]; NCSTN (BioGRID) [PMID 33961781]; NECTIN3 (IntAct/BioGRID) [PMID 26186194, 28514442, 33961781]; NEDD8 (BioGRID) [PMID 33665565]; NELL2 (BioGRID) [PMID 33961781]; NFS1 (BioGRID) [PMID 33961781].
FBXO2 interacts with NID1 (BioGRID) [PMID 33961781]; NID2 (BioGRID) [PMID 33961781]; NOMO1 (BioGRID) [PMID 33961781]; NOMO3 (BioGRID) [PMID 33961781]; NOTCH1 (BioGRID) [PMID 33961781]; NOTCH2 (BioGRID) [PMID 33961781]; NOTCH3 (BioGRID) [PMID 33961781]; NPC1 (BioGRID) [PMID 33961781]; NPTX2 (BioGRID) [PMID 33961781]; NPTXR (BioGRID) [PMID 33961781]; NTM (IntAct/BioGRID) [PMID 26186194, 28514442, 33961781]; NUP210 (BioGRID) [PMID 33961781]; OLFM2 (BioGRID) [PMID 33961781]; OPCML (IntAct/BioGRID) [PMID 28514442, 33961781]; OSBPL8 (BioGRID) [PMID 33961781]; OSMR (BioGRID) [PMID 33961781]; OSTM1 (BioGRID) [PMID 33961781]; PAX4 (BioGRID) [PMID 32296183]; PCDH9 (BioGRID) [PMID 33961781]; PCSK5 (BioGRID) [PMID 33961781]; PCYOX1 (BioGRID) [PMID 33961781]; PCYOX1L (BioGRID) [PMID 33961781]; PDE4D (BioGRID) [PMID 33549845]; PFDN6 (IntAct/BioGRID) [PMID 32296183]; PIEZO1 (BioGRID) [PMID 33961781].
FBXO2 interacts with PIGK (BioGRID) [PMID 33961781]; PIGS (BioGRID) [PMID 33961781]; PIGT (BioGRID) [PMID 33961781]; PIGU (BioGRID) [PMID 33961781]; PKD2 (BioGRID) [PMID 33961781]; PLA2G15 (BioGRID) [PMID 33961781]; PLAT (BioGRID) [PMID 33961781]; PLBD2 (BioGRID) [PMID 33961781]; PLOD3 (BioGRID) [PMID 33961781]; PLTP (BioGRID) [PMID 33961781]; PLXNA1 (BioGRID) [PMID 33961781]; PLXNA2 (BioGRID) [PMID 33961781]; PLXNA3 (BioGRID) [PMID 33961781]; PLXNB2 (BioGRID) [PMID 33961781]; PLXNC1 (BioGRID) [PMID 33961781]; PLXND1 (BioGRID) [PMID 33961781]; POFUT1 (BioGRID) [PMID 33961781]; POGLUT1 (BioGRID) [PMID 33961781]; POGLUT3 (BioGRID) [PMID 33961781]; POMGNT2 (BioGRID) [PMID 33961781]; POMK (BioGRID) [PMID 33961781]; POMT1 (BioGRID) [PMID 33961781]; POMT2 (BioGRID) [PMID 33961781]; PPT2 (BioGRID) [PMID 33961781]; PRAMEF2 (BioGRID) [PMID 34593639].
FBXO2 interacts with PRCP (BioGRID) [PMID 33961781]; PRELP (BioGRID) [PMID 33961781]; PRNP (IntAct/BioGRID) [PMID 29791485]; PTGFRN (BioGRID) [PMID 33961781]; PTPRG (BioGRID) [PMID 33961781]; PTPRJ (BioGRID) [PMID 33961781]; PTPRK (BioGRID) [PMID 33961781]; PTPRS (BioGRID) [PMID 33961781]; PTPRU (BioGRID) [PMID 33961781]; PVR (BioGRID) [PMID 33961781]; PXDN (BioGRID) [PMID 33961781]; QSOX1 (BioGRID) [PMID 33961781]; RAF1 (BioGRID) [PMID 36244648]; RBX1 (BioGRID/HPRD) [PMID 12140560, 18203720, 34515398]; RNASET2 (IntAct/BioGRID) [PMID 26186194, 28514442, 33961781]; RNF157 (BioGRID) [PMID 33961781]; ROBO1 (BioGRID) [PMID 33961781]; ROCK2 (BioGRID) [PMID 33961781]; SCAP (BioGRID) [PMID 33961781]; SCARA3 (BioGRID) [PMID 33961781]; SCARB1 (BioGRID) [PMID 33961781]; SDK2 (BioGRID) [PMID 33961781]; SEC11A (BioGRID) [PMID 33961781]; SEL1L3 (BioGRID) [PMID 33961781]; SELENON (BioGRID) [PMID 33961781].
FBXO2 interacts with SEMA3C (BioGRID) [PMID 33961781]; SEMA4B (BioGRID) [PMID 33961781]; SEMA4C (BioGRID) [PMID 33961781]; SEMA4D (BioGRID) [PMID 33961781]; SEMA4G (BioGRID) [PMID 33961781]; SEMA6A (BioGRID) [PMID 33961781]; SEMA6B (BioGRID) [PMID 33961781]; SERPINA1 (BioGRID) [PMID 26295339]; SERPINA5 (IntAct/BioGRID) [PMID 28514442, 33961781]; SERPINA9 (BioGRID) [PMID 33961781]; SERPINE2 (BioGRID) [PMID 33961781]; SEZ6L2 (BioGRID) [PMID 33961781]; SGSH (BioGRID) [PMID 33961781]; SHMT1 (BioGRID) [PMID 33961781]; SIAE (BioGRID) [PMID 33961781]; SKP1 (IntAct/BioGRID/HPRD) [PMID 9857061, 10531037, 12140560, 15109709, 17389369, 17494702 and 10 more]; SLAMF7 (IntAct/BioGRID) [PMID 26186194, 28514442, 33961781]; SLC12A7 (BioGRID) [PMID 33961781]; SLC4A7 (BioGRID) [PMID 33961781]; SLCO1A2 (BioGRID) [PMID 33961781]; SLIT2 (BioGRID) [PMID 33961781]; SNCA (IntAct/BioGRID) [PMID 31980649]; SNED1 (BioGRID) [PMID 33961781]; SNX9 (BioGRID) [PMID 35831314]; SORL1 (BioGRID) [PMID 33961781].
FBXO2 interacts with SPINT1 (BioGRID) [PMID 33961781]; SPRING1 (BioGRID) [PMID 33961781]; ST14 (BioGRID) [PMID 33961781]; ST6GALNAC4 (BioGRID) [PMID 33961781]; ST6GALNAC5 (IntAct/BioGRID) [PMID 26186194, 28514442, 33961781]; ST8SIA4 (BioGRID) [PMID 33961781]; STUB1 (BioGRID) [PMID 16682404]; SUCO (BioGRID) [PMID 33961781]; SULF1 (BioGRID) [PMID 33961781]; SULF2 (BioGRID) [PMID 33961781]; SUMF1 (BioGRID) [PMID 33961781]; SUN1 (BioGRID) [PMID 33961781]; SUSD1 (BioGRID) [PMID 33961781]; SYNE1 (BioGRID) [PMID 33961781]; SYNE2 (BioGRID) [PMID 33961781]; TAPBP (BioGRID) [PMID 33961781]; TCTN2 (BioGRID) [PMID 33961781]; TENM3 (BioGRID) [PMID 33961781]; TGFB1 (BioGRID) [PMID 33961781]; TGFBR3 (BioGRID) [PMID 33961781]; THSD4 (BioGRID) [PMID 33961781]; TIMP1 (BioGRID) [PMID 33961781]; TINAGL1 (BioGRID) [PMID 33961781]; TM2D3 (BioGRID) [PMID 33961781]; TMED4 (BioGRID) [PMID 33961781].
FBXO2 interacts with TMED9 (BioGRID) [PMID 33961781]; TMEM131 (BioGRID) [PMID 33961781]; TMEM131L (BioGRID) [PMID 33961781]; TMEM231 (BioGRID) [PMID 33961781]; TMEM25 (BioGRID) [PMID 33961781]; TMEM39A (BioGRID) [PMID 33961781]; TMPRSS11B (IntAct/BioGRID) [PMID 28514442, 33961781]; TMTC3 (BioGRID) [PMID 33961781]; TOR1A (BioGRID) [PMID 22917612]; TOR1AIP1 (BioGRID) [PMID 33961781]; TPBG (BioGRID) [PMID 33961781]; TRIM25 (BioGRID) [PMID 29117863]; TTC13 (BioGRID) [PMID 33961781]; TTC17 (BioGRID) [PMID 33961781]; TXNDC11 (BioGRID) [PMID 33961781]; TXNDC15 (BioGRID) [PMID 33961781]; UBB (BioGRID) [PMID 33961781]; UBE2D1 (BioGRID) [PMID 16682404]; UBE2D2 (BioGRID) [PMID 12140560, 16682404]; UBE2D3 (BioGRID) [PMID 16682404]; UBE2E1 (BioGRID) [PMID 16682404]; UBE2L3 (BioGRID) [PMID 16682404]; UGT8 (BioGRID) [PMID 33961781]; UNC5B (BioGRID) [PMID 33961781]; VASN (IntAct/BioGRID) [PMID 28514442, 33961781].
FBXO2 interacts with VCP (BioGRID) [PMID 15723043]; VPS25 (BioGRID) [PMID 33961781]; VPS36 (BioGRID) [PMID 33961781]; VSTM1 (IntAct/BioGRID) [PMID 32296183]; WFS1 (BioGRID) [PMID 33961781]; WNT10B (BioGRID) [PMID 33961781]; WNT7A (BioGRID) [PMID 33961781]; ZDHHC5 (IntAct) [PMID 31402609]; ZRANB1 (BioGRID) [PMID 35944360].
FBXO2 is in a complex with CUL1 (IntAct) [PMID 14681455, 15520277, 34445249, 34515398, 35525855]; RBX1 (IntAct) [PMID 14681455, 15520277, 34445249, 34515398, 35525855]; SKP1 (IntAct) [PMID 14681455, 15520277, 34445249, 34515398, 35525855].